Organism: Xenopus laevis
Source: Alliance of Genome Resources disease annotations
Evidence codes: IEA electronic annotation

Associated genes (3):
- grhpr.2.L (glyoxylate reductase/hydroxypyruvate reductase, gene 2 L homeolog): implicated via orthology, IEA based on GRHPR (Hsa)
- grhpr.L (glyoxylate reductase/hydroxypyruvate reductase, gene 1 L homeolog): implicated via orthology, IEA based on GRHPR (Hsa)
- grhpr.S (glyoxylate reductase/hydroxypyruvate reductase, gene 1 S homeolog): implicated via orthology, IEA based on GRHPR (Hsa)

Disease: primary hyperoxaluria type 2
A primary hyperoxaluria characterized by elevated urinary excretion of oxalate and L-glycerate, recurrent nephrolithiasis and nephrocalcinosis, and end-stage renal disease that has material basis in homozygous or compound heterozygous mutation in the GRHPR gene on chromosome 9p13.2.
Identifier: DOID:0111671
Synonyms: D-glycerate dehydrogenase deficiency; glyceric aciduria; glyoxylate reductase-hydroxypyruvate reductase deficiency; HP2; L-glyceric aciduria; oxalosis 2
Parent terms: is a primary hyperoxaluria
